response to follicle-stimulating hormone (GO:0032354)
Rattus norvegicus, miEAA, GO Annotations indirect mature

microRNAs (5):
rno-miR-29a-3p, rno-miR-16-5p, rno-miR-190a-5p, rno-miR-98-5p, rno-miR-27b-3p
